GO term: kinase activity
Species: Caenorhabditis elegans
Database: Gene Ontology annotations
Description: Catalysis of the transfer of a phosphate group, usually from ATP, to a substrate molecule.
Identifier: GO:0016301
Synonyms: phosphokinase activity
Parent terms: is a transferase activity, transferring phosphorus-containing groups
Child terms with annotated genes: lipid kinase activity (19); NAD+ kinase activity (2); adenylylsulfate kinase activity (1); choline kinase activity (6); dephospho-CoA kinase activity (2); dolichol kinase activity (1); ethanolamine kinase activity (7); glycerol kinase activity (2); glycerone kinase activity (1); mevalonate kinase activity (1); phosphoglycerate kinase activity (1); phosphomevalonate kinase activity (1); protein kinase activity (424); selenide, water dikinase activity (1); pyridoxal kinase activity (1); riboflavin kinase activity (1); glycerate kinase activity (1); carbohydrate kinase activity (12); amino acid kinase activity (7); nucleobase-containing compound kinase activity (20); ADP-specific glucokinase activity (1); gluconokinase activity (2); acylglycerol kinase activity (1); fucokinase activity (1); sedoheptulokinase activity (1); triokinase activity (1); inositol phosphate kinase activity (7)
Aspect: molecular function
Further genes annotated only to more specific terms: 330
Evidence codes: IBA biological aspect of ancestor; IEA electronic annotation

Genes annotated directly (2):
- pstk-1 (Phosphoryl Seryl-TRNA (Ser/Sec) Kinase): enables, IBA
- Y116A8C.25 (protein-ribulosamine 3-kinase): enables, IBA

Genes annotated directly: enables, IEA (188):
adk-1 age-1 air-1 alh-13 atm-1 B0001.4 B0252.1 C08F8.6 C16A11.10 C18H7.4 C25A8.5 C25H3.1 C26D10.4 C27D6.11 C34F11.5 C36B7.1 C36B7.2 C38C3.4 C44H4.6 C49C3.10 C50F4.10 C55B6.1 C55C3.8 C56A3.8 C56G2.5
cat-6 cdc-7 cdk-14 cerk-1 chkr-2 D2045.5 dgk-1 dgk-2 dgk-3 dgk-4 dgk-5 dyf-18 E02H4.6 F07A11.5 F09C12.2 F09G2.1 F11E6.8 F11G11.13 F19B6.1 F21F3.2 F22B3.8 F22F1.2 F22H10.1 F23C8.8 F26A1.3
F26A1.4 F26D11.1 F26E4.5 F28C10.3 F30A10.3 F31E3.2 F39F10.2 F39F10.3 F41G3.5 F52B5.2 F52C12.6 F52C9.3 F59A3.8 F59F5.3 gck-4 gskl-2 guk-1 hir-1 ipmk-1 K04C1.5 K09B11.5 K11C4.1 kgb-2 kin-14 kin-21
kin-24 kin-26 kin-3 kin-30 kin-33 kin-34 kin-4 kin-5 kin-9 let-363 lfe-2 M03C11.1 M176.9 magi-1 magu-1 magu-2 magu-3 magu-4 mek-5 mekk-3 mlck-1 mpk-2 mtk-1 nadk-1 nadk-2
nekl-1 nimk-1 old-2 phkg-1 pifk-1A pifk-1B piki-1 pkg-2 pkn-1 ppk-1 ppk-2 ppk-3 prk-1 prpf-4 prx-5 R02C2.1 R04A9.7 R05H5.4 R06A10.4 R08D7.7 R09D1.12 R11E3.1 R11F4.1 R151.1 sek-3
sek-4 sek-5 shpk-1 sphk-1 T06C10.3 T07F12.4 T11F8.4 T15B12.2 T19D12.5 T20F7.3 T21C9.6 T21G5.1 T24C12.3 T25B9.4 T25B9.5 tag-344 tag-96 trk-1 ttbk-2.1 ttbk-2.2 ttbk-3 ttbk-4 ttbk-5 ttbk-8.1 ttbk-8.2
txt-2 unc-82 vps-15 vps-34 W02B12.12 W02H5.8 W03A5.1 W04B5.5 W04G5.10 W06F12.3 Y106G6D.4 Y106G6E.1 Y111B2A.1 Y116A8C.24 Y116A8C.38 Y22D7AR.6 Y38E10A.8 Y38H8A.4 Y39G8B.5 Y43D4A.6 Y47G6A.13 Y47G6A.5 Y50D4B.6 Y51B9A.9 Y52D5A.2
Y53F4B.1 Y65B4A.8 Y69E1A.3 ZC373.3 ZC581.2 ZC581.7 ZC8.6 ZK354.6 ZK524.4 ZK596.2 ZK622.1 ZK666.8 zoo-1

Genes annotated directly: enables, IEA; IBA (5):
- F46H5.3 (putative arginine kinase F46H5.3)
- ZC434.8 (putative arginine kinase ZC434.8)
- W10C8.5 (arginine kinase)
- argk-1 (arginine kinase)
- F32B5.1 (arginine kinase)
